Gene list: tymp
Organism: Homo sapiens
Source: Harmonizome dataset GeneRIF Biological Term Annotations
Set type: biological term
Association: gene-biological term associations from literature-supported statements describing functions of genes
Measurement: association by literature curation
thymidine phosphorylase. This gene encodes an angiogenic factor which promotes angiogenesis in vivo and stimulates the in vitro growth of a variety of endothelial cells. It has a highly restricted target cell specificity acting only on endothelial cells. Mutations in this gene have been associated with mitochondrial neurogastrointestinal encephalomyopathy. Multiple alternatively spliced transcript variants have been identified. [provided by RefSeq, Apr 2012] (NCBI Entrez Gene Database, 1890)

Genes (5):
TK2, TK1, TYMS, TYMP, DPYD
